# GMEB2 (glucocorticoid modulatory element binding protein 2) (part 1 of 2)

Organism: Homo sapiens
Source: TFLink, small- and large-scale evidence

Targets (7050):
CARD19, ABHD11, CNIH2, ZNF213, DGCR2, PGP, SNTB2, CARF, SUCLG1, MAP3K2, PHF3, LSG1, PTPRA, CCDC102B, SH3BGR, PPP2R3B, PIWIL4, TGIF1, ZNF709, NOL7, UBE2N, COX11, KLC1, TLK1, TMEM68,
SRSF8, GTF3C6, NUP54, MRPS33, TUT7, GOLPH3L, IL23A, NAA35, METTL5, CFAP61, EIF4A1, CNTNAP2, SCAPER, PRMT5, CCDC124, GOLGA1, ARSK, PHF12, TYSND1, EEPD1, NCSTN, SH2B2, EEF1E1-BLOC1S5, PPFIA3, CASP2,
IDH3G, SYT7, NGLY1, RPS11, YIPF5, MTTP, CAPN15, RAD52, BCL2L13, TSEN15, PARP11, ST3GAL3, PIP4K2B, SSBP1, XPC, PPME1, NUDT9, IRS1, PFDN5, ZNF148, CENPX, KIF27, CDK4, RLF, COPS2,
ENO2, DYNC1I1, WDR35, SNX1, NNT, MFN2, HADHB, SLC25A19, NPIPB2, PXMP2, UBE2Z, TONSL, ZNF799, OSBP, AMD1, RRP36, MYO19, GTPBP4, FAM199X, SMCR8, ARF3, POLR2J, ZNF346, FAM217B, POLE3,
ZFHX2, MUL1, UBAP1, NINL, ZNF225, GUCD1, CETN3, N4BP2, BECN1, SPTY2D1, ZBTB1, HRH1, EFNA1, BCKDK, SSR1, MESD, SLC19A1, OPN3, LRRC61, HNRNPM, CDCA4, ZMAT5, YIPF2, UBR4, MYSM1,
XRRA1, HSDL2, DNM2, SNRNP40, VPS52, NUMA1, SLC25A44, ZFP37, TBC1D2B, VAMP8, YWHAZ, EXOSC1, AGO3, NELFE, STAM2, PAN3, ZNF57, ZNF250, ZBTB33, HMGCS1, ZBTB40, CRLF3, PIAS2, CXXC1, ZNF407,
C1orf53, MPHOSPH9, EPM2AIP1, KLHDC3, TDRD3, POM121, XRCC1, ZNF507, BRI3BP, RANBP2, RPP25L, ACBD6, USP49, TMEM150B, UBE2D2, PSMC4, PNKD, KDM2A, CHMP1A, HASPIN, MISO1, ASXL1, NUTF2, ZNF185, POMT1,
EXOC6B, UBC, SEC22A, KIF14, BRWD1, SLC66A2, TRIM41, E2F1, ARRDC1, MCM3AP, SERINC1, SMARCD2, ZSWIM8, PEDS1, PLK1, COA3, VPS50, FXYD5, LSM12, PER2, NDUFAB1, STEAP2, EXO1, CDC16, EBNA1BP2,
PEX2, COQ6, DEXI, NPHP3, KLHL23, THNSL1, SYAP1, ATP6V1F, GLMN, MRPS15, GINS2, ZNF146, XRN2, NVL, LMBRD2, EIF2B1, TTC21B, TCFL5, ANKRD49, RPTOR, APAF1, TMED1, TXNDC16, CLCN3, DRAP1,
TRAM2, DCK, TMEM70, S100PBP, EVA1A, ZNF394, NDUFB8, SIL1, PSMB3, MRPL30, PGBD2, RPL27, WDR77, ARRDC4, C1orf198, ADAMTSL5, EPS8, DCAF13, UBE2D1, INPP5A, HMGCR, GPR137C, RXRB, FABP5, RIC1,
DDI2, ZCCHC4, MTERF4, WNT2B, CNOT2, C2CD3, MYL5, FKBP9, VPS13A, SGSM3, ANKRD23, RAB4B, FBXO15, PPP1R3D, LRP12, MOSPD3, RUSC1, TUBGCP3, JMJD6, SLC13A3, ENDOG, ISG20L2, MMP15, HECTD4, QRICH1,
SRSF6, ZNF26, RPS12, CHID1, NSFL1C, NAT10, CANX, MTRR, RHBDF1, GRWD1, POLK, WASF2, LAMP1, POMT2, SEPTIN2, NFX1, ANKS3, PRPF38A, WEE1, PRH1, ZNF668, ERCC6L2, ZNF425, TMEM87B, LRRC23,
APOB, GSTZ1, ZNF575, TMEM147, ATG4B, JMJD4, STAP2, HM13, STOML1, TMBIM6, WDTC1, TAF10, PSME3, LIAS, IGHMBP2, CNOT1, ARHGEF39, FTO, INIP, ADGRB3, FBXO36, BBS9, PSMB6, SYNC, IMPDH2,
LOC441493, NRN1, TMA7, FCHO1, DTYMK, EID2B, SPEN, RUNDC3B, GCNT1, RBM26, TSLIG3B, NSMCE3, RPRD1B, LRTOMT, CLPTM1L, KDM6A, SNRPE, PPP6C, MTCP1, ZNF74, H2AZ2, LUC7L3, TSNAXIP1, IL4I1, C5orf52,
OFD1, SUPT4H1, ZNF706, FHIP1B, GYG1, COPG2, ODF2, EXOC7, TIGD1, HNRNPL, PURG, BRK1, CLIC1, UBE2A, DNAJC3, B3GALNT2, CYP39A1, VPS9D1, AMOTL2, ENTR1, FGD6, CTDP1, KIFC1, TTC7A, PHF20,
UBE2D4, RIOX2, PDZD8, PDE7A, DNAJB5, FBXO45, NPM1, MXI1, WBP1L, PFKFB4, IFNGR1, DNAAF1, IKZF3, SNAPC3, PATZ1, GALK2, PSMD14, CCDC22, TBL1XR1, UMAD1, ACTR3C, COPZ1, LPCAT3, HSPD1, ZNF823,
NECAB3, GVQW3, HSF1, IER5, PDXP, ADAT2, TCAIM, R3HDM2, KRT10, STXBP3, OXLD1, BICDL1, TMEM201, SLC2A1, CSTF2T, SP1, ZNF37A, DHX57, ABLIM2, TMEM167A, PCED1A, FBXO22, ABHD14A-ACY1, SEPTIN1, EAF1,
ZNF224, TSPAN5, STX16-NPEPL1, THAP11, ARHGEF18, RBM23, TXNDC12, GGPS1, RBIS, ERI2, HTATSF1, RNASEH1, MECR, KATNAL1, COLGALT1, RAB3GAP2, PHTF2, EHBP1, LCMT1, NFIC, RNASET2, ADCK5, TBX6, MAT2B, KTN1,
ZNF33A, ZNF654, ARRB1, MRPL4, ELF1, ILF2, NR2C2, ATXN7L2, SAMD4B, SLC38A12, ARIH1, TSSK3, ZNF81, TSACC, CENPQ, ZNF189, GALNT10, FBXO5, ZNF550, HPSE, ALG10B, CCDC15, MTO1, MOGAT1, CNOT10,
WDR70, STYXL1, EYA3, NPHP4, WDHD1, CRY1, NCKIPSD, PAPSS1, CENPH, CHEK1, LONP2, GMNN, MYO18A, VPS18, HAUS3, SAXO2, SLC39A3, SPON1, PRICKLE4, GPHN, HNRNPLL, SRP68, SAP30BP, MAK16, ARID1A,
CSNK1A1, CNOT11, PTEN, TINAGL1, SETD6, LRRC45, DYNLL2, GLYR1, AGAP1, ZNF350, SSBP2, PIAS4, AK2, ICA1, ARSB, ADO, TSG101, MBD2, UQCRC2, CNP, CALCOCO2, BLOC1S6, TXNL1, PDCD2, SOD1,
MON2, SUMO1, ZNF251, GATB, DCTPP1, NHLRC1, PTRH2, MAP7, UCP2, BBC3, VEZT, SNX5, ZNF277, GOLGA3, TXNIP, HAT1, STK10, RCCD1, SEPTIN8, DBI, DCAF1, IRF2, FBXO6, TATDN3, RBM12B,
ERVK3-1, RAD50, UBIAD1, STIM2, FEM1A, DMAC2L, GTF2H5, PIGC, FGFR1OP2, DHCR7, C2CD2, ATXN1L, UNC13B, PEX16, COPS4, PCSK4, DSE, AVL9, CCDC107, C21orf91, CENPI, ALG13, NFASC, CATSPERD, AP5S1,
GON4L, HMGN3, PRRG2, NEK2, DOHH, HDAC11, KLHL11, PPCDC, IDI1, ATG9A, TTBK2, TBC1D7, SCLT1, MND1, AMBRA1, RPL13, AIFM1, RPS16, CDK5RAP1, TUFM, YPEL2, GTF2E2, TKFC, CDNF, WASL,
EIF2D, TBC1D14, RTKN, FBXO4, CASP9, WDR37, AKR1A1, MXD4, MBOAT2, RNF166, SDE2, RHNO1, ATG13, FAM216A, WWC2, ZSCAN12, FOXM1, CEMP1, CLHC1, CXorf38, CCNJL, RAB40C, PIP4K2A, PRPSAP1, CHML,
GLIPR1L2, ICE2, PRPF38B, FTH1, DLGAP4, ARID5A, TMEM230, IPO4, LRIF1, NOMO3, GFM1, CDC42SE1, HSPB6, PHF5A, ZNF416, TBC1D23, KIAA1586, HYAL2, EMC9, GAR1, GGCX, COX15, FIS1, TLCD1, C1GALT1,
MARS2, SIPA1L1, PSMC3, DCUN1D5, ABI1, GLA, STARD9, MAP3K7, FARP2, FEN1, KHK, DHX33, USO1, CFAP36, ETV2, CUL3, APMAP, FAM117B, KIF23, OPA3, NUCKS1, CDK20, RETREG2, DNAAF4, MON1B,
GNB1L, ZNF543, PIGA, RPP21, UTP11, TSPYL2, DSTYK, ATAD2B, IRF3, HSPA14, MYO9A, FBXO46, ARL3, SHCBP1, NMNAT1, CD72, ZRSR2, CDK5, B9D2, TBC1D19, PRKCZ, UGGT2, MAP2K3, MORF4L2, KPNB1,
PTCD1, NR4A2, PPP1R11, RBX1, SYF2, CREBRF, ASF1A, UTP15, PPIL4, RPL36, TMEM250, DNAJA2, HHAT, TARBP1, NUDT2, MYOM2, SNX18, SEMA4C, AGL, UTS2B, TXNDC9, GLRX3, CAPZA2, CLCN7, ZC3H4,
CIAO1, TRNAU1AP, LAMTOR1, CCDC134, TRMT44, MPHOSPH8, MAPRE2, TYW5, ETV3, NDUFC2-KCTD14, BOP1, DIP2B, HINFP, GLRX2, RELT, WDR75, ALKBH5, SPCS2, PEF1, CENPE, SMIM26, POLD1, HGS, BYSL, SPATA2,
ZNF488, POC5, ZBTB41, ARMC10, OXSR1, RBAK, SYNGR2, GPANK1, SPG7, PI4K2A, CEP89, AURKAIP1, NLE1, RBBP6, ZNF239, EEF1B2, DERL2, MKS1, ZNF638, TENT4B, ERLEC1, CDR2, TEX261, ANP32A, GDPGP1,
NR0B2, TARS2, GPSM2, CCDC47, VAPA, CYTH2, TEDC1, TRIP4, PHLPP1, IP6K2, ABI2, ATP6V0E1, PKMYT1, CELF1, LMBRD1, URM1, PRKRA, SHARPIN, PTGES3L, HARS2, PARK7, PRDX6, NAA40, ZNF572, ELP2,
ERMARD, EIF4A2, ICE1, SPRYD7, ZNF212, RBL1, C4orf36, G3BP1, PLEKHG2, CFAP69, NFKBIB, PRKCSH, DRC7, FTSJ1, TSEN54, H2AX, RPS13, SKP2, ZFTRAF1, SYNJ1, DAXX, WHAMM, KANSL3, RETREG3, UBN1,
AGT, NET1, DNAJB4, CNOT7, CDK2AP2, UBE2I, RFC2, CAMSAP1, TMEM216, NR1D1, MED18, HSPBAP1, AOPEP, SMAD2, NDUFAF6, BDP1, FBXO8, RWDD2A, PLK3, SLC12A5, NUFIP1, TMEM120B, ZMYND19, CCDC122, DDX1,
KIF3A, XYLB, STYX, LUC7L, C11orf24, PSMD7, C8G, TPK1, INO80B-WBP1, PDCD7, SLC41A3, GOLGA8A, BARHL1, ERP29, ATP5PB, MED27, DNAJB9, AP3M2, NAPB, LRRC28, PHRF1, SLC7A7, MEAF6, SLC60A1, DYNLT2B,
ERF, HLTF, TMEM259, MAPK1, ACSL3, IER3IP1, SLC5A6, MRPL1, INPP5K, EIF4G2, SMC4, SLC71A1, SART1, MTHFD1, EIF6, CLPP, MLST8, PLA2G6, RFC5, AFTPH, STC2, VPS33B, PANK3, ENDOV, CCDC6,
NCAPH2, NCBP2, SLC12A6, C2, TMEM170B, WNT10A, ACTR5, NUP62, ZNF282, CHCHD6, MZF1, RAB14, PLAGL2, TACC3, DHX8, SLC71A3P, RPS26, PDCD5, ARAF, RANBP9, TIGIT, UTP3, CYB5R4, CUL2, XBP1,
KLHL12, RCC1, NFXL1, SPEF1, RAB27A, DMAP1, QDPR, NEU1, TOMM5, ATAD3A, CEBPZOS, PON2, SLC25A46, SELENOT, IARS1, KBTBD6, ZNF614, MRPL46, ANGEL1, FAM110A, SLC4A7, EXOSC9, CKAP5, NDUFV3, TRMT2A,
RBM45, FBXO42, NDUFC2, BBS7, CDK13, CCNC, TBCB, BTBD7, POLD4, DNAI4, TOMM22, C5orf22, MRNIP, PDIA6, DUSP28, ZNHIT2, PCBP1, NCKAP5L, APPL2, RECQL4, MYCL, ZC3H7A, TRADD, DOCK4, CAPRIN2,
RTL10, TADA3, ATP6V1B2, YTHDF2, CEP164, SOX6, GPATCH8, DIS3, MPDU1, NBR1, SH2D7, TYW2, ASH2L, KIF16B, MRPS26, CDON, IQSEC1, CCDC57, MSL2, PPP1R37, MRPL53, NELFA, PGLS, RPL15, FOXO3,
ALDOA, SEPTIN7, NOL3, USP37, CRY2, SLC6A6, KIF2C, RAB26, FMR1, MRPS35, GABARAPL1, UPF2, CEP128, USP30, METTL4, MCM2, HNRNPUL1, DTWD2, WDR83, ZGPAT, TSLIG3C, ZNF689, ZFYVE1, EEFSEC, MIPEP,
RBM28, TMEM14B, HSCB, TDRKH, PMEL, MCPH1, SURF4, CFAP20, MRPL19, PPP4C, FRMD8, MED26, C15orf61, FUZ, TANK, OPA1, ANKRD16, MRPL14, MANEA, SLC35F5, CDKN2D, CCP110, SERPINA1, CNEP1R1, SEMA7A,
WIPI2, HSD11B1L, MORN4, ZNF70, CDCA5, RITA1, DDX50, DLX6, ZNF613, SKIC8, CTSD, RNF38, PARS2, SKIC2, CHUK, TSPAN10, LRRC37A3, MATCAP2, ATP5MC3, ORMDL3, MYL11, TSR2, SMAD6, CALU, C2orf76,
EPHA4, C3, RPS5, RPGRIP1L, ZNF41, TOLLIP, MPV17, NEK8, FGD4, RBMXL1, CCDC91, THYN1, OGFOD2, CTNNA1, MAU2, PET100, EFCAB13, MTARC2, NUP160, NDUFA10, SPCS1, ZCCHC2, ALDH18A1, BRD3OS, CLASP1,
KIF4A, SLC7A2, MEX3A, TTC9C, AAAS, PDCL3, DHRS11, HSBP1, NEDD1, HSD17B12, MBD4, IRF2BP1, DCLRE1A, ARHGEF10, VCF1, ELMOD3, ZNF781, MIER1, RARA, TAF13, ACADM, RABL2A, USP54, FKBP15, ECI1,
MRPL3, PRR4, FANCE, NOTCH1, STMN3, BAG3, PSMB5, PNP, IFT122, DPY19L4, DR1, HIP1, TCEANC2, TMEM141, TUBA1B, VAPB, TRUB2, FANCA, MBOAT7, SMARCE1, BAG6, BOLA3, CDIPT, FAM13A, ITPRIP,
ALKBH3, ZNF622, SMAD5, ZBTB3, ANKRD17, PACSIN2, RPS17, C1orf74, MKRN1, TXN, HOOK3, CDC45, THAP8, MRPL27, TFDP1, SCAND1, NFKBIL1, TRPT1, PBX1, INO80E, PSMF1, PIK3IP1, BTBD6, ADPGK, CEBPG,
FAM135A, UHMK1, RAD9A, CHMP2B, NBN, NAA20, TRAM1, OARD1, SLC16A1, KMT2E, UFSP2, ZHX2, GLI4, STX7, KRTCAP2, UBR1, COPS7A, UBA6, DOT1L, MED15, SZT2, MAD2L1BP, PDIK1L, PSMC5, ZBTB22,
SLC2A8, TRIM45, CPLANE2, TCTN3, BTBD9, UBE2S, CDPF1, USP42, UBE4A, LYAR, HSD17B7, ARHGDIA, SERPINB8, GABPB1, VPS41, EIF5B, ZFP91-CNTF, TGFA, NOB1, IRAK4, FADD, ALDH4A1, ACTN3, ZNF451, DNTTIP2,
INTS4, FBXL14, RSRC1, RBM34, PTRH1, NAT9, SNX10, ZNF354A, F2, NOAZFP, SLC25A22, G6PC3, CXADR, CMTR2, TMEM123, KAZALD1, SDHAF3, FKBP4, PIK3C2A, KAT8, FAM168A, ARFIP2, NOL11, STK32C, ATL1,
ZNF830, GTF2H3, PPM1A, CETN2, RBP4, ZSCAN9, AUP1, CCDC121, DCUN1D3, DXO, TMED7, LAMTOR3, DRC3, NSMCE4A, GPAT4, DNMT1, UPF1, NICOL1, MICOS10-NBL1, PLK2, MTM1, MLLT10, PTP4A1, MRPS16, SMG9,
SNRK, SAFB, ZNF121, HS1BP3, ARCN1, FCSK, SEPTIN10, XPNPEP3, HEG1, ATP5F1D, CLK1, TYMS, RFLNA, MCF2L2, PDK3, PPM1N, SNX12, CNTD1, RBM4, AP3S2, CEP43, NIN, RAB5A, RC3H1, GRK4,
TSEN34, SPTLC1, RBM15, WDR12, ZNF526, TMEM79, EEF2KMT, FAAP24, C6orf47, RPL10, DHRS1, ATP13A2, STAG1, GLS, DNAH6, GAPDH, VDAC2, PHKB, AAGAB, ALAD, YIF1B, GADD45A, MAGI3, MRPS24, LSM14B,
DTL, ANKMY1, STIMATE-MUSTN1, SLC30A5, NUDT5, FAU, CNST, ZCWPW2, GNB2, RPL37, SLC75A1, C6orf136, AEN, HPS6, ELOB, MRPL22, AKAP11, SP3, SCAMP5, GPALPP1, ADAT3, RGS3, SEPSECS, MYH9, PROKR1,
ZC3H18, ROGDI, EEF2K, HACL1, ARHGAP4, HTD2, TMBIM4, TTC6, CHCT1, LIG1, PRPF4, FBXO31, RPS24, GTF2B, NRARP, LRP6, FITM2, CENATAC, NPRL3, ABHD5, DIP2C-AS1, EIF2B4, ARVCF, GYS1, C12orf60,
MBD1, SF3B6, ZBED6, ACTN1, SLC26A6, RNF25, DYM, USP32, NDUFS6, C11orf68, RC3H2, SDF2, FUBP3, MTRFR, MDP1, CLTC, STRN3, GAPVD1, DCAF12, PSMD3, EHMT2, KCTD2, INCENP, PHOSPHO2, KDM1B,
SLC25A3, RAG1, CEP57, PSMD6, SCN4B, TTI2, GOLPH3, GABRE, SLC22A5, CDC6, OAZ1, FXN, STK11, ODF2L, ADH5, POLR2M, SCAF1, KLHDC10, ZNF571, TICAM2, NCOA3, IL5RA, CCDC126, GPR160, APOL2,
NIP7, DFFA, NUBP2, HDDC3, TJP1, TNNI3K, ABHD13, TTC14, MTHFD2, USF2, JOSD2, CTSH, ACTL6A, EXTL2, TRMT10C, TUBB2A, ZNF652, EIF4B, GTPBP2, PCBD2, FANCD2, PRKAG1, RPL13A, LAMB1, NUDT16,
MRPL49, IKZF5, EFHC1, HAUS1, PPARGC1A, FRRS1, ABHD17A, SLC38A9, C14orf93, FKBP3, TMEM134, ADNP, MIEF2, UBXN11, PAFAH2, NOC3L, TLE6, SQLE, CHMP4B, EFNA4, LYRM4, SLC25A40, ZNHIT6, PROSER1, TBK1,
WDR43, ZNF514, TTC3, ANKAR, CHMP1B, ACSS3, THOP1, DMAC2, GTF3C2, NUCLEOLIN, PKP4, ETFDH, AHCYL2, GFUS, MBTPS1, RPL10A, ATP6V1G1, SEC11A, ALAS1, PARP6, OTUD7B, TSR3, NIF3L1, LCMT2, AGFG1,
FRMD4B, EIF4H, TTC19, DDX17, THAP5, MXRA7, MFF, TLR5, PGK1, STIM1, PWP1, YBX3, NR4A3, GET4, UTRN, FAM174C, ATP6V1E1, KPNA1, DEPDC1, DZANK1, ORC3, MSH6, DYNLRB2, SOCS7, IQCH,
RBM6, PACRGL, HMOX1, GTF2H4, WDR83OS, SELENOO, EPN1, NDUFA5, USP36, AAMP, CCNYL1, FAM177A1, ZNF419, FAM219B, FLCN, CAB39, NUCB2, MFSD12, SUPT6H, NDST2, PIGG, GPCPD1, DPY19L3, TSNAX, WDCP,
PPID, NUP43, SLC22A31, FDXR, DPH6, AMER1, C19orf73, UBE2G2, KIF1B, TNPO2, LRRC57, MINDY1, ZMPSTE24, B3GAT3, OCEL1, C9orf40, MINK1, IER2, KDM7A, ATP13A3, BRPF3, STEAP1, FRMD6, PSMA3, PWWP2A,
ADISSP, CKLF-CMTM1, CARM1, NFIX, MRPS14, GNE, FBXO34, DSTN, LGMN, SNX4, RPS28, SEM1, TAF15, SAC3D1, CEP170, BAX, AIMP2, NOMO1, PKLR, RAPGEF6, DERL3, L3HYPDH, PTCD2, FBXL9P, SNRPD3,
SPG21, MKRN2, PFDN2, IMP4, CHAC1, DHPS, KBTBD7, AP5M1, CCDC25, LMF2, DNLZ, EDC3, UFL1, BLTP2, PCNP, DCAF6, PPP3R1, JKAMP, MAGOHB, TSGA10, CMBL, NABP2, TANGO2, P4HA1, CBX1,
FRA10AC1, FANCC, PDRG1, EPHX2, KIFC2, WDR55, RTL8A, COPE, ACO1, NUP37, ATP6V1G2, CNTRL, PER3, CCHCR1, GREB1, OXSM, BET1L, KDM4C, PDIA5, SERINC4, ZNF8, TOGARAM1, WDR89, ATPAF2, ZNF846,
KAT6B, SMIM14, ATP6V1C1, ARID4B, DIS3L2, TPD52, BTAF1, HACD2, ZNF44, CFAP43, JUND, B9D1, DBP, CCNI, MACROD2, MICOS10, HOXA4, KDM5B, EXOSC2, STK16, EGLN2, UBE2V2, ZNF181, FBXW7, SSBP4,
WDR46, PHTF1, SEPTIN11, ZNF530, CLPB, SRSF10, DUSP5, ZNRF2, SLC25A6, MDM4, EBAG9, EPAS1, ATAD5, FMNL2, SPRED1, SLAIN2, SP4, MEN1, RHEBL1, ARMC5, ZCCHC8, NSMAF, USF1, TEX10, MACROD1,
MEX3C, DNAI7, ODR4, AASDHPPT, CST3, WDFY1, ZNF628, MNMIP1, CDC37L1, METAP1, TIAL1, ALG3, OSGEP, CCDC137, ODAD1, ERCC5, MRPL54, D2HGDH, SDAD1, IGF1R, NEK4, PSMA4, ZBTB37, APPBP2, EMC1,
HOXD8, CTTNBP2NL, C10orf143, TMEM39A, TENT5A, DUSP11, DYRK3, TBC1D10B, HDHD5, ZNF585A, TRIM26, MAPK8IP2, ARL13B, TFPT, ANG, NDUFS7, MED16, GPT, TTYH3, NR1H3, DRG1, SNX3, TMEM106B, AHR, BZW2,
GIGYF2, VAMP7, CEP76, CPOX, PITPNB, TNRC6C, TAB1, PRKAR2A, ATP5PO, LZIC, TRIP13, RPL32, NME6, HPS4, RLIM, THAP12, TMEM242, TMED10, HEATR1, RPS15, VPS72, XPO5, MAN1B1, IQGAP3, CHD6,
STARD5, C19orf38, PPIH, ST7L, MTMR14, ZNF169, ARHGAP5, ASF1B, PSMG1, F2RL1, SLF1, ERMP1, SMIM20, PXYLP1, RPL19, LRRC41, MIDEAS, MICB, MRPL57, HMBOX1, MSMO1, SLC20A1, MIA2, MAT2A, KRT10-AS1,
RPS8, HNRNPUL2-BSCL2, STRN, TIGD5, SLC52A3, ZNF672, SPATA1, SYS1-DBNDD2, EIF1, LYPLAL1, TIPIN, FBXL12, SEZ6L2, ZNF805, DBF4, PDP1, NFE2L2, HMOX2, TRAPPC6B, GTF2A1, CDKN2C, POLG, FAM168B, CDC42EP4, SET,
BARD1, ZNF286B, MORF4L1, AP1AR, SBNO2, PBX3, SEC14L5, MANF, BABAM1, ZNF584, ANAPC5, PDE12, NIPSNAP1, EXD1, NDUFB10, TSNAX-DISC1, THOC5, PLEKHF2, ZNF268, RBM22, RAB1B, CCNL1, IST1, SPRED2, RPS6KC1,
SRBD1, ZSCAN5A, IVNS1ABP, ZNF606, CCDC87, BMP4, FOXN2, CCDC30, TTLL7, ESR2, MRPL48, RABL3, SLC25A45, CCZ1B, ANKRD42, ZBED5, NRBF2, OSBPL11, C5orf34, CMTM3, RASA1, AFG3L2, ATP6V0C, IMPA1, DPP9,
SOWAHC, PIGBOS1, WDR5B, LSM10, PAIP1, LMAN1, GFM2, ZNF766, UTP25, CHD1, C1orf35, CDKN2AIP, HTT, USP14, ITGB5, ARNT, SSR3, ZNF436, MOB3A, DEDD, C1D, ABHD12, MTERF2, EXD2, FXR2,
UQCC2, NKAP, CHKB-CPT1B, FAM117A, CNGA4, DNAAF10, HECTD1, ERH, RPS10, ZNF2, USP15, PAN2, ADH4, FUS, PIGP, FAM120B, RAB5IF, NARS1, DHRS7, CPSF3, CWC25, WASHC2C, IREB2, AP4M1, PIGH,
VPS25, SMIM13, ENKD1, TANGO6, TNKS, TXLNG, TUBG1, GPD1L, TRIM4, RPL18, PHF8, C2orf42, H2AZ1, CEP72, DIDO1, CREM, SELENOS, PLEKHO2, CAPS2, CLCN6, CABYR, NSA2, OVCA2, CLUH, STIP1,
CRLS1, SGF29, CAMKK1, SUPT5H, GTPBP10, NAA80, HMG20A, PACC1, TRIM27, CAP1, ALB, DDIAS, ELP1, ACKR2, PEDS1-UBE2V1, MKNK2, BUB1B, ASCC1, EMC10, MAP4, MCEE, L2HGDH, BICRAL, COX14, RPL41,
SRSF3, SELENOF, ARPC4-TTLL3, SANBR, SMTN, HSPA5, YDJC, UBE2W, MTFR1L, ZNF214, LTAP1, TMEM14C, DNAJC7, SLC33A1, HGH1, LPXN, R3HCC1, AGPAT5, DMXL2, NKAIN4, INVS, SORL1, PRCC, SPRTN, ELOC,
RNF19B, TTC16, PHF10, SMG8, DGKH, PSPH, TMEM39B, SURF2, THBS4, FCHSD1, MTF2, SSU72, EHMT1, SFXN2, CSNK2A1, WASHC2A, SP2, FARSB, ZBED4, ZNF696, CENPS, ABCF2, KYAT3, ORC4, ZNF420,
TMC1, WDR74, KIF9, IKBIP, RPL7L1, YKT6, YWHAQ, MAGEF1, RAD23B, SNRPF, POT1, PLS1, ZNF414, TNPO3, UBXN4, TMEM14A, TRAPPC5, RASSF1, SHLD1, HNRNPF, FLAD1, GNA11, RAP2A, SERPINB9, DST,
HEATR5A, SLC4A1AP, TIMM8A, POLR1E, PFDN6, COMMD3-BMI1, FOXRED2, PPWD1, C4orf33, TRMT6, ZNF782, TMEM198, FOS, TRAF2, SLC12A1, GALT, ADAM22, TRNT1, IFT70A, QKI, DHRS4L2, SUCLA2, CNNM4, TXNDC5, PABPC1,
CIAO2A, TBC1D32, ADSL, DMXL1, FADS1, THAP3, TCTN1, ABCC5, FRAT2, LLGL1, ROCK2, TIMM22, AP3S1, MRPL34, LEMD2, ZNF519, PPA1, SCAF11, RNF11, ATP6V1D, NELFB, CPAP, CCDC59, GPS1, COPS9,
NUP98, MAST4, BTF3, DYNLL1, VPS35L, PUS7, ZNF140, MMACHC, DTD2, JADE1, ARIH2, TAS2R14, MRPL58, PTER, MOAP1, JUP, ARL16, KIAA2013, GDF15, ENPP3, GIPC1, TXNDC15, CWF19L1, PKN2, NOL8,
COA6, VPS26B, GFI1B, NAA60, LAP3, VTA1, SUGCT, ATP5MF, ZNFX1, FOXRED1, RRP15, SPOUT1, EGR3, SRSF9, PMM2, CAV1, FBXO30, MICOS13, TIPE1, SNX2, ITGA6, TMEM181, MBIP, ZNF549, RSL1D1,
SNAPC4, CCPG1, RING1, TMEM65, FBXO9, KDM8, GINS4, GPS2, SLC25A25, NFYC, FOXN3, HOXA1, POLN, RAE1, GNPDA2, RTN3, SIDT2, SLC37A3, SNX29, RGS9BP, RTF2, ZER1, PLPBP, TRNP1, ABHD14B,
TREX1, ZNF585B, UBXN2A, RPA3, BFAR, ZNF280D, YIF1A, FSIP1, SMG5, SERPINB6, ZCCHC14, DNPH1, ABCA5, PGPEP1, PPIG, FASTK, FAM76A, CRELD1, TGOLN2, CYSTM1, NHLRC2, EBF2, CA13, SERAC1, AQR,
ANKFY1, NSMCE2, USP27X, WAC, DCAF16, SNAP23, VCP, HOMER1, BORCS8, CCDC191, RAB11A, ACIN1, DNAAF19, RPL24, SMARCA4, SAP30, SLC25A11, MRPS10, NOM1, LSM5, OGA, ZNF235, IKBKB, GGA1, PARD6B,
DGCR8, CMC1, SPACA5, PPP4R2, CUL7, TRIT1, FYTTD1, ATAD1, GAK, GPR108, UNC79, WDR41, ZNG1E, PSMB4, WARS2, RALGDS, PFKL, CCDC146, SMU1, CEP83, KCTD5, COA1, HSPE1-MOB4, MFSD11, COA7,
GCLM, ALG8, EP300, TRUB1, ZNF248, KMT5A, STK36, TIMM13, GUK1, VGLL4, RAD51, XRCC2, MAPKAP1, UGT2B10, TCF25, AKIRIN2, TMEM53, RTN2, GPI, SEC22B, TCP11L2, PIH1D1, ZNG1C, PROSER3, EAF2,
DHFR, DDX19A, ZNF432, ZC3H11A, ATP6V0A2, RINT1, PNPT1, ZFYVE9, SFSWAP, RPS10-NUDT3, PPP2R5C, TMEM243, PPP1R3B, TSNARE1, CHD9, CEP70, GPN2, ACVR1B, UBE2D3, CARMIL1, SNAPC5, LRRC1, KDF1, SCNM1, MRPL18,
MPHOSPH6, SOX12, MNS1, ZNF256, MYH14, TCOF1, RAD51AP2, WRAP53, PLAC8, PWWP3A, CUL5, PDCD10, IFT74, CALM3, ITGB1, OSCP1, MEIS2, BSG, VSNL1, CNIH1, C4orf46, PSME1, DNAJC11, USP38, MAGOH,
BCL2L11, PFDN1, BLOC1S3, LMAN2, CBX8, PPP2R1A, RAP1A, LTV1, SLC46A1, ENTPD6, TAP1, PGAP4, LDB1, RIC8A, EIF4ENIF1, COQ10A, USE1, PSMG3, YARS2, XPO7, MOCS1, GSPT1, ETFRF1, NT5C3A, PNRC1,
USP3, VPS13C, PPIL6, KLHL28, SNAP47, TSEN2, CHFR, SRXN1, MPC2, RABGGTB, ABCD1, CASKIN2, ANKRD27, HDAC3, PHF20L1, ZMYM3, DOLK, ETV5, UQCRC1, CHRNB1, TRMT1L, PPP1R15A, PDGFB, PNPLA8, EID2,
ATRN, CPTP, DAGLA, REXO4, CDC73, NDUFB7, FAABTP, ING3, CFAP298, LSM2, ANO8, RB1CC1, MDM2, LOC102724594, ZBED8L, CHRAC1, NRBP1, KPNA3, RNPC3, DCP1B, B3GALT4, NOL10, ZNHIT1, EPDR1, ZNF862,
ST3GAL5, TBCC, LIPT2, ATG101, MUTYH, ZSCAN26, IFI27L1, PUF60, TRIAP1, PNISR, NEIL1, GAN, SENP8, SLC29A1, PDIA3, BCDIN3D, RWDD4, BAP1, ZNF747, HEXD, NCAPG2, G2E3, CFAP57, CCL20, THAP1,
PEX14, PPP2CA, CDCA3, SSC4D, RBBP4, KRABD2, HSPE1, NUDT3, PPA2, MCM8, INTS14, PRORP, AKAP17A, TIMCC, ZNF808, ESYT2, TMEM115, ZNF592, ZNF692, CCT3, EAPP, ZKSCAN4, ZBTB49, ASPH, ELOF1,
ZSCAN20, RMI2, SCAMP3, ELK1, TIMM8B, POLE, STK25, WDR4, CCDC90B, MTIF3, SLC25A51, SLC44A1, ZNF283, ZNF18, PRKAA1, FUBP1, PIGO, TUBGCP5, RAP1B, PARD6A, ULBP3, DIAPH1, ANAPC10, OASL, KTI12,
TAF1D, TLCD3B, PDCD11, TRAPPC9, HADH, PPOX, IMMT, CADM4, THAP6, PKP2, NAA50, MRPL37, GRPEL2, FAM162A, GMEB2, TTLL4, CRK, CDC25C, C1QTNF6, NPAT, YLPM1, ZNF521, GID8, ZNF586, DAGLB,
SASS6, PELI1, APH1B, RSL24D1, YBEY, FKBP2, DUS1L, PDS5A, ELMOD2, TIMM44, ATF7IP2, PRUNE1, SCP2, HERPUD1, FAM228B, MYADM, PPP1R3E, PSMC6, SRSF2, MOSPD2, SLC35F6, CIPC, SLC29A2, UTP23, MYH10,
BTD, MNX1, NMRK1, SOCS5, SNRPA1, ANKRD46, TMCO4, SCAP, ADCY7, CLPTM1, DGAT2, TSC22D2, NACA, ENSA, WHR1, EDEM2, TRIB1, EP400, SFT2D1, MMADHC, RANBP10, FANCB, LARP4B, RNGTT, FNIP2,
NXF1, AGTPBP1, SMYD3, CTNNB1, CDK19, FCHO2, COG2, NCK1, ZNF511, C6orf62, NDUFA7, RHEB, CASP3, TSTD2, ZNF587B, DYNC1LI1, GK, CUTC, PEX12, AEBP2, IFRD1, RFXAP, HOMEZ, THRAP3, RNF130,
ZFYVE21, SND1, MTUS1, SLTM, UFD1, CHCHD5, ZNF160, YJU2, PTS, HRAS, TMEM170A, UBE3A, EML6, TMEM222, DYNC2I1, LYSMD1, MED4, ISCA1, H3-3A, PKIB, ODAD3, NUB1, VBP1, CHAF1A, JUN,
ATF6B, TTC32, APC, NUP155, WDR36, MTCH1, BRME1, EDEM3, PPP2R3C, WIPI1, CLCC1, CLBA1, SLC25A4, TOP3B, ZFAND2A, PPP2R5B, IFT70B, AK4, NECTIN1, SERPINA10, NBPF11, BLZF1, BRAF, ACTN4, NCOA7,
CDCA7L, MRPL40, RNF103, CHKB, KIAA0753, ST20, AKT1S1, MGAT2, GLB1L, MYCBP2, CNNM2, DONSON, RIMOC1, LBR, BUB3, TOB1, CHMP7, PTGES3, PIGB, MOB4, CCNA2, ACTR1A, KDM5A, TLE1, DNAJC30,
NUF2, PRDX1, KCNH6, SF3B4, UPF3B, ULK4, GMFG, ASCC2, AFF4, SUN1, P2RX4, RABGGTA, SCYL3, MRTO4, ZNF211, RCN2, WDR59, OST4, ING2, PRP4K, GTF3C5, TRAF6, SSR4, MARK3, LMAN2L,
CBX5, ZNF891, WARS1, SOD2, FBXW9, SDF4, SREK1, SLC51B, ING5, PAFAH1B1, C2CD5, VPS37B, KCNK5, BBS12, LRFN4, CHAMP1, FBXL8, C3orf52, LYRM1, TIMELESS, IFT38, NF1, LEPROTL1, DDX23, PSENEN,
NMU, DIAPH3, COX7A2L, UCHL5, CCNDBP1, THOC1, DDX39A, CCT6A, TPX2, ARHGAP12, MLH1, BCL2L14, RBM3, CALCOCO1, TRAK2, NOA1, OSER1, EIF2S1, EID1, SLC8B1, SEC61A1, ZNF552, ABHD16A, ZNF461, U2SURP,
CDC25B, APC2, ASNS, S100A2, ZNF687, YIPF6, RAB7A, SAMD8, PREB, CEBPB, POLQ, LMCD1, RPL9, DYNLT2, SCAMP1, PARPBP, ATIC, VRK1, JPT2, SLC4A2, ATP5PF, RPP14, ATP2B1, ARPC2, TBL3,
SLC10A7, RBMX2, GPHRA, RPL22, SIRT6, GSDMD, ZNF839, DERL1, BLOC1S4, C9orf78, SULT6B1, MUS81, TAF9B, ADGRE5, FBH1, ZBTB9, DNAJC14, GPT2, ZNRF3, NDE1, TBCD, DHODH, TMEM25, PRELID3B, ATG2A,
SLC30A9, WRNIP1, USP34, RNF6, SLC9D1, CCT4, TBCK, ANKRD36, GPBP1L1, SAFB2, FAR2, TRPM7, GGA3, LIN9, NFYB, ALKBH7, ZNF500, LCK, XPO6, RAB3A, HSP90B1, PPM1E, ZFP90, ZNF264, MPPE1,
AAK1, MGA, MRPS27, LZTS3, ARK2N, DYRK1A, EMP2, TFB1M, PNPO, NCBP1, DISC1, EXOSC4, RPL39L, SRP9, CCNT2, SSH1, ZBTB10, APEX1, LCA5L, UGDH, TNIP2, HOOK1, MSH3, KATNA1, RNF5,
PRPF6, RPS29, INTS11, TUBB4B, OSBPL9, SF3A2, TSSC4, INTS3, DPM2, VDAC1, STRBP, POLR2G, GSX1, OTUD7A, CSAD, RUNDC1, BCL2L1, TXNL4B, PDIA4, GDPD1, SPAG9, ZFAT, SS18L1, MYL12A, NAP1L1,
TRIM58, ABCB10, DCLRE1C, TBC1D22A, LASP1, PGM3, EXTL3, C22orf39, COA4, EXT1, OGDHL, REX1BD, SEC24C, LARP1, GPATCH11, JAK2, DMTF1, SLC25A53, PPM1L, MSANTD4, SLC25A20, RCHY1, RFC3, MCM4, CYB5A,
MAP2K7, NQO2, PPP1R2, MAML3, INPP5F, EOLA2, ARL6IP6, C6orf120, USP5, CAGE1, GCAT, ALKBH4, KMT5B, SNX15, SF3B5, POLE4, FKBP1A, CCDC61, HNRNPAB, RIDA, WTAP, MARS1, SDHAF2, EIF1AD, CADM1,
ILF3, CSF2, TTC33, VAMP4, SMIM7, SLC12A2, H1-10, RPL29, GCFC2, RTEL1-TNFRSF6B, DTWD1, AP2S1, PPM1K, BCLAF1, CELSR3, CLK3, B3GALT6, MAP1LC3A, BLOC1S1, SMAP1, FSTL3, MPHOSPH10, SPHK1, SAMHD1, CDIP1,
PUS10, PDE11A, ATG5, SIRT2, GPKOW, ARPC4, PIMREG, SPPL2B, ZNF446, APBB3, BRCA2, THAP4, PLOD3, DNAJC19, KLC2, ALG10, DAP, ZDHHC4, RRAGA, EIF2S3, ZDHHC7, ZCCHC7, EDEM1, EPRS1, ESS2,
RAN, FRG1, MAFA, RABL6, ACYP2, ARHGEF7, MASP2, SNX17, CISD2, ATP8B1, FEM1C, DESI1, ZNF175, EPC2, PLA2G12A, ACSF3, CTNNBL1, PTPN18, CPSF1, ORC1, C8orf82, MASTL, WDR20, NKD1, UTP14A,
KIZ, METTL25, CBR4, ANKRD40, GCN1, KMT2C, SSNA1, OSBP2, NT5DC3, CCAR2, ATG12, ZNF644, SKIDA1, DARS2, RANGAP1, ARHGAP19, CDH24, POLR1B, UBE2F-SCLY, FBXW11, PPP1R18, CDK11B, DYNLT1, ALDH7A1, ENOSF1,
ADGRL1, AP1G1, UBAC2, IPMK, LACTB, PMEPA1, GNAS, AGGF1, ZNF574, H2BC9, TMEM41B, CTNNBIP1, EIF4E2, MBTPS2, PHF13, NDC1, NMD3, RPS6KB2, NUDCD3, CMC4, SPIDR, AFG1L, MAP3K10, MRPS31, MTG1,
GPATCH3, ARPC1A, AUNIP, USP16, FADS2, KAT5, ACP2, MRRF, PRDM4, MRPL52, AP1B1, RRM1, ACAT2, SDHD, ARL2-SNX15, KLHL24, DDX55, HAX1, ALKBH1, KAT6A, FAM222A, NUFIP2, MRPL38, SELENOH, LIG4,
ERG28, PPP1CB, CD2BP2, AIRIM, CLYBL, MARF1, NOL12, USP6NL, ABITRAM, EMC2, ZBTB11, FOSL1, FBXW8, LNPK, ZNF837, DTD1, RBM15B, ELP3, SEC63, TRMT1, TERF1, ALYREF, SNRPG, AMMECR1L, OTUD4,
STARD3, ASCC3, F3, ORC5, PLIN2, MED19, SUSD6, HILPDA, PSTK, ZBTB42, NXT1, MRPL13, ZNF594, RNASE4, MINDY2, LRP2BP, EED, CERS6, ZNF19, OXNAD1, PARP8, SRSF11, ATP11A, RIBC2, NUDT16L1,
EXOSC6, NUP93, VPS4A, DCPH1, HIGD2A, RALBP1, TLE4, LAMTOR5, PPP1R12B, PRKCE, ARL5B, TAOK2, RBSN, NR3C1, CHKA, PRIM1, OS9, AKAP1, EMC8, EARS2, EXOC8, UTP4, ZSCAN22, LLGL2, COA8,
TAB3, ANTKMT, ZFYVE28, ACAD8, WDPCP, CMPK1, PRMT6, ZNF703, PLBD1, FDX2, TMEM11, ARF6, VTI1B, SNAPIN, NFATC3, AKAP9, PMS1, SHOC2, IL4R, ATG3, EI24, LRRC47, COIL, KIF11, SPSB3,
MSX2, PARL, CHTF18, FAF1, TIMM21, GZF1, SETX, TCP11L1, IBA57, ZNF460, ULBP2, PLOD2, TOMM20, KLHL7, SUGP1, DNAJB2, CHST12, FAM227B, PPIP5K2, LETM1, PEX19, ZC3H10, WDR91, ATP6V1G2-DDX39B, MRPL50,
HSD17B4, NMRAL1, CFL1, RAB35, XRCC6, ELF3, FOXJ3, VPS33A, SEC23A, ARPC5L, PPIA, KHDRBS1, WDR45, MORC4, IFT80, GK5, PIERCE2, BANF1, NFKBID, LRRC59, ZNF566, COMMD1, IQCK, ZNF791, ARFGAP2,
SLC19A2, RLIG1, AIDA, CERT1, TAS1R1, SLC9B1, CAMKK2, CCDC183, LYRM2, FOXQ1, WDFY2, ABRAXAS2, QTRT2, ZNF778, COMMD9, PSMB9, IQCE, C17orf75, HIVEP3, RUBCN, NOMO2, HSPA2, ZNF318, FNTA, TFEB,
ZNF555, KAT14, SMC3, ZDHHC12, DCDC2, NAGPA, CBLL1, TMX2, RFT1, ZCCHC9, ATAD3B, P4HB, ABCB8, FNIP1, CTNS, PRDX2, MARCHF6, R3HDM1, LRSAM1, WDR73, TEX2, MRPS23, COX7A2, ADAP2, SRGAP3,
SRSF1, WNK4, ZNF501, CDKN1B, MARCHF5, MYL6B, DNM1L, KCNAB2, LRIG1, MRPL45, LEMD3, SHC1, IRF2BP2, MITD1, CWC15, SP8, APEH, USP20, SPACA6, STAU1, UBAP2, FUT4, PPIL2, RND1, CIC,
CLK2, MLLT1, ZNF569, MYG1, UBE2O, CCDC97, UBAP2L, RNF168, SPATA20, ATP5MC2, NAF1, SUMO2, POLR3H, CBFA2T2, FRS3, NKX3-2, DDX24, GPBP1, ZKSCAN5, U2AF1L4, ZNF615, PPP5D1P, BCORL1, PCCA, POLH,
HDAC2, PLEC, SKI, USP47, ERICH1, RAD21, DCTN4, URI1, MIGA1, PDE6D, RNF135, SGO2, RNF114, H2BC5, TAFA2, NOLC1, RBM42, PCSK9, USP4, RPS7, OTUD1, ISL1, PCMTD2, PSMG2, EPB41L4B,
BFSP1, UBE2T, SMC1B, KBTBD4, FAM86C1P, GCDH, ZNF383, TYW3, SERF2, SLC25A15, ANAPC11, PEX6, THEM6, RRP8, MRPS17, RPS25, RABL2B, LTN1, NR4A1, TARS1, FOXK2, TP53RK, FASTKD3, CDK12, LMNTD2,
MAP3K1, ZFPM1, FDPS, C16orf46, PPP1R8, ASH1L, PDF, SLC35B4, GEM, FBXO33, TIA1, MCM3, GRHPR, NTMT1, BRCC3, CCDC38, EIF3E, AKTIP, PANK2, ZDHHC16, CEP120, RNF139, CDCA8, ZFAND3, MORN1,
ZNF33B, ISY1, PABIR1, CDK18, PPP4R3B, CLASRP, SMPD3, DYNC2H1, ZNF10, SERP1, GIT2, EFTUD2, C19orf53, NR1D2, EFHB, MTX3, SERTAD2, PHF6, CCDC66, TECR, ZNF217, ZNF76, FBL, ZNF551, KYAT1,
YTHDC2, PRC1, PHYKPL, MLXIP, USP22, DPH7, GTF2H1, TMA16, LUC7L2, ATP5MC1, PCLAF, KSR1, ZNF174, WDR7, OSTF1, CRBN, ZC3H8, TRIM52, DCAF17, LONRF1, POLR2I, PAIP2, ACAD10, SH2D6, HOXA10,
SGPP2, ZNF133, E2F3, TRIM33, ZFP69, CMSS1, FAAP100, ARF1, TRMT11, SEC23IP, SLC25A13, DHRS13, PCID2, C15orf40, SLC7A6OS, ASB1, LIN54, ZSCAN32, BCAP31, SEZ6, PPP2R5A, KCNK1, VCPKMT, CCNT1, HNRNPC,
PIERCE1, TMED9, KMT2A, RSBN1, STX12, AARSD1, NPL, FAM53C, TMUB1, CNPY4, ATAD2, EFCAB14, CPEB2, ABT1, TBX3, ZNF761, MTRNR2L8, TAF7, POLR2B, TBC1D10A, LMNB2, MBLAC2, HMCES, SEMA3C, SNUPN,
SECISBP2L, SHPK, C22orf46P, VCPIP1, PANK4, CKAP2L, THAP7, TMEM127, TTK, ZMAT2, ADRM1, ZNF548, GLTP, MAP3K9, ZBTB43, NAIF1, ACBD4, TRMT61B, QTGAL, UQCC1, WWOX, CIB1, MAFB, ANKHD1, CDK5RAP2,
MPC1, ZNF561, KIAA1143, GPRC5B, ZNF770, AAR2, MRPS5, NSDHL, EXOC1, DDX41, C2CD2L, TRERF1, GPRC5C, BNIP1, TXLNA, ARID4A, NUP58, TIMM23B, CHPF, PPP6R1, ADAM17, PSMC2, ZNF490, ELP6, UQCR10
